GO term: mating-type factor pheromone receptor activity
Species: Candida albicans SC5314
Database: Gene Ontology annotations
Description: Combining with a mating-type factor pheromone to initiate a change in cell activity.
Identifier: GO:0004932
Parent terms: is a G protein-coupled peptide receptor activity; is a pheromone receptor activity
Child terms with annotated genes: mating-type a-factor pheromone receptor activity (1); mating-type alpha-factor pheromone receptor activity (1)
Aspect: molecular function
Evidence codes: IBA biological aspect of ancestor

Genes annotated directly (2):
- STE2 (alpha-factor pheromone receptor): enables, IBA
- STE3 (Ste3p): enables, IBA
